Organism: Mus musculus
Source: Mouse Genome Informatics, Mammalian Phenotype annotations of single-gene genotypes

Genes whose perturbation gives this phenotype (4):
- Arid1b (AT-rich interaction domain 1B): Arid1b<em1Hzhu>/Arid1b<+> PMID:28695822
- Brinp1 (bone morphogenic protein/retinoic acid inducible neural specific 1): Brinp1<tm1Imts>/Brinp1<tm1Imts> PMID:24528488
- Katna1 (katanin p60 (ATPase-containing) subunit A1): Katna1<tm1a(KOMP)Wtsi>/Katna1<+> PMID:31685876
- Ncald (neurocalcin delta): Ncald<tm1.1(KOMP)Vlcg>/Ncald<tm1.1(KOMP)Vlcg> PMID:30853885

Phenotype: abnormal dentate gyrus subgranular zone morphology
any structural anomaly of the the narrow layer of cells located between the granule cell layer and hilus of the dentate gyrus, where adult neurogenesis occurs
Identifier: MP:0030981
Synonyms: abnormal SGZ morphology; abnormal subgranular zone morphology; abnormal subgranular zone of dentate gyrus morphology
Parent terms: is a abnormal dentate gyrus morphology
